Set: absorptive
Species: Homo sapiens
Database: Harmonizome dataset GeneRIF Biological Term Annotations
Set type: biological term
Association: gene-biological term associations from literature-supported statements describing functions of genes
Measurement: association by literature curation

Genes (9):
LEPR HEPH PCSK1 SLC40A1 HAMP EDN1 TRPV6 MTHFR MYLK
